# superficial stratum of the IG

Organism: Mus musculus (genes given as human orthologs)
Source: Harmonizome dataset Allen Brain Atlas Adult Mouse Brain Tissue Gene Expression Profiles
Set type: tissue
Association: gene-tissue associations by differential expression of gene across tissues
Measurement: gene expression by in situ hybridization

High expression (1305):
KMT2E, SH3GLB2, CCER1, NR1H4, ANKRD39, CDC14B, SCAMP5, OTOS, ZNF502, MYO3A, NIPSNAP1, PGLYRP3, EBPL, KNL1, CYP2C9, IGBP1, SLC3A2, SLC38A5, CCNYL1, DYNLL1, GALNT7, MAMSTR, FXR2, TRMT44, ELF3,
AFAP1L1, TRMT1L, ELP4, ZNF444, GPR141, FER1L5, RAC3, GABPA, RAB8B, XPO6, KIF21B, RIPK2, COPZ1, TAS2R13, ASTL, ALDOB, AHDC1, POLR2F, COG3, AFG1L, LTBP1, SLC25A38, KCNK4, KIF24, ITGAD,
ZNF778, NHP2, CEACAM20, AP1M2, IQCF1, PNPLA5, TECRL, MED28, FHOD3, SLC12A1, TPO, MEMO1, WNT5A, SLC44A5, BPIFA2, AGMO, PLCH1, MTMR6, ROGDI, DDIT3, KCNJ3, SCN3A, ASPM, ATP6V0E2, NEUROG2,
PLPP5, NEIL2, PM20D2, VPS26B, PRDM1, ART3, NUDT15, TBC1D12, ADCK5, ARHGEF28, PSMB4, UGT2A1, GK2, CRKL, BACH2, LTK, TDRD6, ZC4H2, CHD9, PPP1R35, MRNIP, SMC4, CNGA1, CFAP299, NIM1K,
RAD23B, GEMIN6, HDGFL3, PLA2G6, UFL1, LDLRAD4, ERICH3, RAB6B, CR2, FBXO47, CHMP6, SLC36A4, SLC9B1, PEX12, SRCAP, COL4A5, OR52L1, CREBBP, RIPOR3, CST6, SPOCK1, CSNK2A2, GFRA2, AMBP, TNMD,
RALGAPB, SHC4, TPD52, OCEL1, SMCO2, SQLE, RIC8A, TBX22, SLC37A4, ZNF365, SUN3, R3HDML, AKAP3, NSUN3, PTPRK, NLGN1, POLR1D, VPS36, DDX50, PCDHA2, SF3B2, OR4K5, ADCK1, S100A8, TRIM10,
SELPLG, ST3GAL5, CD109, CLIC3, WIPF2, HIVEP2, HSPBP1, KRT17, KIAA0825, TRIM27, LRRC8B, NOTO, LSM12, UBR3, EPCAM, MYH10, SKP2, ZSCAN21, CLEC1B, GABRR1, ADAD2, TRAPPC3L, L3HYPDH, NUP210L, CRELD1,
LRP4, C18ORF21, MCTP1, USP37, PCDHA1, SLC11A1, KCNH7, MTM1, HS1BP3, DUT, GSX2, EFNA4, PCDHGB1, HTR5A, ZBTB34, PIERCE1, TESPA1, UBE2D3, MPC2, KCNG3, USP43, FGF21, DHRS4, MRPL50, TGDS,
LDB1, RPL15, ZBTB1, ZDHHC11, PJVK, PRKX, DDX42, LY9, RAB3A, SMPX, GHRL, CLCN2, ACAD10, TBC1D21, B4GALT2, OR10C1, WNT10B, SLC66A1, LRRC30, OR56A4, MORN5, TDRD7, MAP4K1, CFAP20DC, ALPK3,
SLC39A2, BTG2, SCOC, MCL1, RAPGEF5, P3H2, SIX6, PIGG, EXOC3L4, C1orf52, CDIPT, RHOH, SHLD1, DEDD, SLC22A6, SCRN3, ANKRA2, EGFL6, H4C16, OR1L6, FXYD4, LMX1B, DENND1A, SLC25A29, IL1A,
ACO1, PTPMT1, IL36A, OTC, MAF1, DECR2, PTP4A1, OR7C2, SLC6A14, MTMR12, TRIM31, BBX, TFEB, SIRT7, TOM1L1, MUSTN1, PI4K2B, NUDT3, OR7C1, STX7, TIMM13, SH2D7, RIMBP2, B3GNT8, ASB7,
CUZD1, TICAM1, SPATA25, PPP1R11, PILRA, PMPCA, PCDHA13, ARL14, PSMD11, DCST1, NTN4, NLGN3, C7, TRIO, MCOLN1, HMGN1, CCL5, C11orf91, TP53, DNAJC19, LDHC, GPBP1, ADAMTS13, CENPO, GTPBP4,
FEZ1, SLC19A3, SH2D6, DHX36, TMEM68, ZBTB33, DMGDH, FAT4, DESI2, TRUB2, ZBED5, KCNJ11, GPAT4, CHN1, DDR2, TMEM52B, SPATA46, CDK10, CHRNE, SPEF2, PPWD1, SEC61B, ASIC3, UBE2U, HSPG2,
KLHL22, LYZL4, RBM45, ZFP2, THNSL1, URM1, TLK1, LINS1, ARHGAP42, C9orf152, S100A4, GUCY2D, UMPS, ZMYM2, CD84, CD274, SULF2, ADAM15, IYD, WDR83, RTN4IP1, UMODL1, TCEANC, ANGPTL3, ANKRD1,
GPATCH2L, JAK2, TMOD1, NFAT5, INHA, RASL12, IQCE, ZC3H11A, FBXL3, LACTB2, KCNH6, FGF4, TES, LMNB1, C5AR2, FSHR, PPP1R12A, NAA15, DCSTAMP, UXT, MSL3, CPED1, SRD5A2, NHLH1, KIAA0040,
ISLR2, SUPT6H, MAPK8IP3, AGL, NMNAT2, WDR25, PSMB6, CDK2AP2, COLEC10, PIP5K1A, SLC35A5, OMP, WDR27, COX7A1, FRMPD4, CNIH2, DUSP7, P2RX1, SMAD2, SLC1A7, CEP170, HIP1R, KIAA0753, DOCK8, CLEC1A,
FBXW7, BARD1, GLT8D2, DNAI2, TENT5D, BDP1, KLHL34, IL36B, IL36R, UBE2E3, GPR179, DNM1, CRYBB3, GATA5, GSDMA, ALPK1, WDR45, OR8H1, SSPN, FMO2, UNC45B, UVSSA, NXPH2, CCDC60, CACNA2D4,
GCAT, NMRK2, FAR1, RAB33A, ADCY2, MTMR4, HOXA6, AMTN, ENPP4, DDX18, CACNA1S, DSG1, OR4K2, GLMN, KCNK9, GADD45G, CALHM5, CD2, DNAL1, RNASE1, MAPRE3, DTL, TNFAIP2, LIPF, FABP6,
TRANK1, SLC25A14, NASP, MPHOSPH8, GUF1, ZFYVE26, PITPNM2, H3C15, C1D, FCN1, MBIP, PSME4, PRDM15, LIPM, TBC1D24, ERI1, CYSLTR2, AKAP14, TYW5, NOL4, ABHD5, PLXNA2, TRIM32, TREML2, STRA13,
SCTR, HADH, HEBP2, FCHO1, TUBD1, RORC, MARK3, TSHR, TMEM232, PLA2G1B, C2orf76, TUBAL3, GRAMD2A, NUBPL, MAPK8, CRIP1, MLANA, EEF1D, PGAP1, P2RX2, GDPD4, ARMC8, CHP2, DUSP2, DDX3Y,
NUP188, FAM90A1, CRISPLD2, FLJ22184, MICAL2, CARF, IL5RA, BLOC1S3, MMP17, RAD18, EDNRA, MRPL38, ARL14EP, TMEM64, KRT71, SLX9, LY6D, CHAC1, C1QA, MIPOL1, EVA1C, LOC102723899, FIGLA, TRMT13, FCAMR,
EBF2, MLF2, HLA-A, HOXB4, IDO2, SPOUT1, NECTIN3, ZNF394, GUCY1B1, ARID5A, ST13, WIF1, CLCN1, PPT1, KCNG2, TLR7, CDH13, TFAP2E, C19orf67, CYP2C18, HACE1, BATF, FAM234B, RTF1, PABPC4,
SAFB2, FHIT, E4F1, EPHX4, SLC24A4, TAAR6, CNTNAP4, PPP1R3B, GNL1, NOXRED1, MRGPRD, A3GALT2, TMEM114, ODAD2, HELT, MAN1A1, PFKFB1, GSK3B, SLC25A34, AQP3, ANKRD17, TBK1, LGALS3, WBP11, MEGF9,
KPNB1, IL10, FAM180A, HNRNPAB, UPF3A, C11orf58, PRSS45P, B3GALT1, SLC49A4, PLEKHH2, VPS4B, SLC38A9, GABBR1, NFIB, ARHGAP1, TRIB1, EP300, GRK5, USP28, CDK5RAP2, TRAPPC12, FBXO4, OAZ1, KLHL6, MKRN2OS,
FOXK1, RAB11FIP3, TTC28, GNPTAB, NDUFAF8, SNW1, SMIM7, DNA2, SFT2D1, PSMA8, MATN2, CHSY3, MBD4, NCOA5, IL5, ASF1B, TBCE, CDKN2A, CAPG, C9orf43, PLB1, TMEM63C, HLTF, UBE2O, GPR19,
ELOVL7, NAA25, ORMDL2, CATSPERD, INTS12, VCL, NLRP12, LIN37, SMARCAD1, UBE4A, PSTPIP2, TAS2R10, ITPA, FBXO25, MIXL1, CCL13, ATL1, ZPBP, PLA2G4E, TRMT1, USP15, PRNP, TENT4B, BCL11A, ZNF639,
L3MBTL4, HIVEP3, DXO, NLN, CLEC12A, AICDA, IFI16, PRP4K, KLHL42, ITGB3BP, CNTN3, HAT1, ZNF786, OR6S1, CLCA4, E2F5, AGPAT2, COL23A1, DENND1C, RUFY2, RABGAP1L, VAMP5, RAB3GAP1, OLFM1, MRPS34,
NPLOC4, INSC, CUEDC1, NR0B2, JADE2, TPST1, PRC1, COL7A1, ABCG2, SPPL3, SLC4A7, RXFP1, DCAF13, OTUB2, OR4K1, ZFAND3, DUSP6, PRF1, MUC13, SYNE4, SLC35A3, VWA5A, ADAM10, CYRIB, TMED9,
PPP3R1, MBD5, PTP4A3, TSNAX, SLC23A3, THRA, LHFPL4, CNTROB, IL6, RSPO1, MARCHF1, SNORC, SKIC8, GPR26, SMYD3, GPAT2, PJA1, TFF3, SLX4IP, GDPGP1, NEIL1, ZIC3, ABHD8, USP42, NEK7,
MEIOC, SHMT2, NRROS, OSBP, CCDC175, ATP6V1C1, C5orf46, PRKRIP1, RAB11FIP4, LANCL2, SLC26A6, DLC1, ZNF436, CLIC1, BRD10, NXPE4, ST6GAL2, IL4I1, MYL9, NIN, DCTN2, FSCN2, FAIM, RAB2B, KIF4A,
PTER, SCP2D1, NFKB2, LAMP2, VAC14, PPP1R3D, UGGT2, ZNF595, NMNAT1, TFCP2L1, HYAL4, SASH1, TMEM95, ABCC8, DMTN, FITM1, SERPINE1, CLK4, GCFC2, KLHL10, PPP6C, NR2C2, LRMDA, SLC35F5, FMN1,
RPAIN, RGS14, CDT1, FBXO48, NIPAL3, GLP1R, SIGLECL1, FCHSD2, ANKRD33B, ZNF266, CXXC1, FABP3, LEO1, CSPP1, PRADC1, CSPG5, DEPDC1, IVNS1ABP, LTBP4, MFGE8, PRKACB, RBM19, AFDN, DERL2, SPRED1,
KCTD20, SULT2B1, SMIM24, ERCC8, KRT82, PTX3, DIP2A, PCDHGA10, LRCH4, LMLN, SERPINB13, DMAC1, SLCO1A2, MMP21, CDK5R1, RPTN, WDR47, ZNF664, PHKA2, FANCD2, TNIK, INHBC, MIA, EXOC5, HTR2B,
WNT5B, ING2, UTP4, HEY1, CSRP2, TNS4, PLIN3, ZNF22, IPO5, PIM3, SIM1, C19orf18, KANK3, EIF4B, NDUFB9, MPST, SSU72, SEZ6L, ATG9B, LYZL1, GRM2, SP6, IRAK1BP1, SHC2, SRL,
PGAM1, FRAT1, PSD3, SAR1A, TNKS2, DPP8, PDCD6, BTAF1, SLC9A3, RPL35, FRZB, GIMAP6, STXBP5L, ARPC5, AK5, SEC61G, HIVEP1, LOC100505767, GIMAP8, PDS5A, MATN3, TM4SF5, RINT1, ZNF341, IL17RE,
SLC35E4, PTX4, CHST14, SYCP3, ENOPH1, CNGB3, PRPSAP1, YIPF1, HSD17B14, PPIL6, SERAC1, GABRR2, ZNF865, TMEM181, ENDOG, ETNK1, KLF15, BCORL1, HCFC2, SFRP4, SYDE2, SMIM3, FAM220A, YY1, KRT36,
TLX2, NOP58, FEM1B, NFXL1, CES5A, MIER1, PLOD2, TRAK2, CDH11, RLN1, MTAP, GABRA2, DCAF7, UNC45A, SEMA4D, KIAA0232, KIF17, CTSS, DYDC2, CCDC159, ZNF652, CYB5R2, PDE8A, ZFP62, DNAJC14,
C4orf36, PHYH, FAM185A, FAM174C, STK33, GRIP1, ETS2, ARNT, SERTAD2, KMT5B, EGR1, COL5A1, ICA1L, LRP12, CHRM1, RANBP17, DHFR, SERPINF2, PTCHD1, RLBP1, PIN1, CHCHD3, TAFA4, NIPA2, ST8SIA3,
SLC67A2, ELFN2, PUM1, UQCR11, ADCY1, CD72, RBBP6, PCDHA11, METTL1, SEPHS1, ZNF628, LRRC20, PDAP1, MORN1, BST1, GANAB, DZIP1L, DYNLT2B, HSP90AB1, PNP, HOXB2, STRN3, NUDT19, CAPSL, PPFIA3,
MAP3K14, SP8, FAM219B, TMEM196, GNA14, RNF7, HOMER2, RABIF, SLC26A9, LRRC73, QSOX2, MPI, TOX, DHX16, TICAM2, TYK2, MOV10L1, AGPAT4, EHMT2, RASL11B, RNASE9, DAXX, YBEY, PSRC1, VPS26A,
MTARC2, EFTUD2, METTL5, NAPEPLD, RPL3L, STXBP5, GEN1, RPAP3, DHX40, STOM, RUFY1, AVL9, NOL11, LRIT1, FOXA3, TSPAN14, DYNC1LI2, PPEF2, C12orf60, SMYD1, SH2B2, ZNF366, CPSF4L, MACO1, GTPBP2,
MAP2K4, NME2, SMNDC1, MAN2C1, HPSE2, UTP15, POLR2D, ACP1, ZPLD1, CIMIP5, ANTXRL, CNOT6, USP14, DYNLT5, DCX, PLCB1, AK2, EMP1, ZSWIM8, HUNK, EMC2, NXT1, SLC7A7, COA8, EPPIN,
FLAD1, DYRK2, AXIN2, SPIRE1, WEE1, TOMM40, ASB11, ATP6AP1, ANGPTL4, INTS8, DCP1B, RBFOX2, ANO2, ABCB11, WHR1, EMSY, PISD, RASAL1, GALNT6, ZBTB10, CFDP1, TFPI2, KANK1, ABHD13, GJB4,
PARPBP, OSR2, TRUB1, POLR2C, GPRC5A, GSTM1, STRN, ARL1, PDLIM7, FPR2, ALKBH1, SARS2, BRD7, MAPK12, GPRC6A, SEMA3A, NDST3, PGPEP1, RPH3AL, VPS54, ARMC10, MCFD2, CACNB3, TCEAL6, LRCOL1,
RAB26, CACNG8, DHDH, LOC646862, SNTA1, ERH, DIS3L2, GON4L, BIN3, INTS10, MAP3K5, MXD3, XBP1, SPAG5, EYA1, LZTR1, NAT8B, JAM3, PPP3R2, FTO, SIRPB1, SS18, E2F4, CEP89, ACTR1B,
ANXA11, BPIFA3, YPEL4, NAPA, TFR2, KCND3, ATG4A, KNTC1, P2RY14, PCBD1, IFT54, UBALD2, SLC22A1, PARP6, PRR14, NUP205, SNCA, ZIC5, RAPGEFL1, PTPRH, GKN1, DCTN6, HMMR, STOX2, SCARF2,
NME6, LSP1, TCTN2, ALX3, DLL1, APOF, SBF1, PLCG1, NOS2, CDC50A, ARAP2, GRP, ELL2, PCDH18, SHCBP1, FAM161A, SSC4D, LNX2, RB1CC1, HAPSTR1, MYO5B, OR4E2, STPG4, SYT17, CLTRN,
KCTD4, TFEC, CDC37, FMN2, PRKCA, ITGAM, LTC4S, BORCS5, ZIC2, SLC35D2, GPR20, ASB1, PRDM6, CYB5A, POLR1B, HNRNPC, CHID1, ARHGAP4, CHCHD2, PIF1, CEP112, FTCD, CXCR5, CDH17, POLG,
PRSS21, HEG1, ZNF800, KRT5, ANKRD53, ADAM29, CNOT8, GIT1, ZRANB1, NSG2, TJP2, NMT2, ELP3, IRS2, C3AR1, PDE5A, SAMD12, GBX1, DSCAML1, USP22, CACNA1E, CXADR, IL15RA, OR51D1, CKAP2L,
F2RL3, IL33R, FGF5, B3GNT3, GPAT3, POF1B, PCSK5, DIAPH3, SMPD3, STK32C, EPOP, MYOM3, CCN1, EPHB6, TERF1, DOCK3, TINAGL1, ZNF354B, RNF144A, KDM8, PRSS57, LEP, JMJD1C, GOLM2, C19orf53,
MEN1, ST3GAL1, LRCH1, NUP153, VAPA, SHC1, ARPC5L, RPL7L1, BAK1, RAB27B, IPO7, UNC13A, NCAN, RIC1, PCGF6, CFAP58, KALRN, TTYH1, PLA2G3, TBC1D14, DNAJC25, CTSA, MRAS, TP53I13, SEPTIN9,
XIRP1, RAP2B, RABGAP1, TBX4, COX15, TEDDM1, KCNT2, CXXC4, APLP1, TIMMDC1, SLC35E2B, TDRD5, TEX26, DOK7, DDX19B, ZNF280C, MMRN1, SECISBP2L, EFHC2, WDR36, MFSD1, RER1, RFX1, OR1B1, SUGP2,
BHLHE23, DGKD, GARS1, CCR6, LRRC61

Low expression (310):
ZFP91, PNPLA3, DCN, MYBPH, ITIH2, TMC3, ROMO1, GPX1, KLB, PRODH2, JADE1, VSX1, CCPG1, KLRG2, NPHS1, KLRG1, SERPINA9, HYAL2, UBE2R2, ZNF764, PAPPA, NKPD1, HIPK4, TOPBP1, LAX1,
KCNA7, DSE, IKBKB, TNNT3, GREB1, LPXN, LIPK, IGF2BP3, TRIM26, DSP, GGH, CLN6, RFX6, SASH3, CD70, C1orf198, SHKBP1, POU4F1, CACHD1, CAD, POLE2, CPB1, OR51T1, FOXD2, ADAMTSL4,
H1-2, TLL1, KRT27, PTAFR, GFI1, HECA, RXRB, CLTB, TEX2, USH1C, NDST4, TRIM55, C8orf82, RIT1, GCM1, PTS, PSEN2, ERCC6L2, LAMA1, IGF2BP2, CLMB, EAF1, CHRM2, MYBL2, PPCS,
MARCHF2, EFR3B, DELE1, NAGA, CD8B, GPLD1, PLA2G5, DGLUCY, ATP2A3, UBE2W, FZD9, FETUB, MALSU1, HMG20B, TBC1D31, ECM1, SLC39A8, LSM14B, CRISP2, UBE2D2, ECE1, CDH22, SFTPD, GDI2, FBXL8,
MEAF6, AP4B1, CDV3, KCTD18, FAT1, FAAP20, H2BC7, HIBCH, SEPTIN6, SLC5A6, ZNF777, SSBP1, TNKS, TASL, MRGPRF, JHY, CARD9, P2RY2, STUB1, SNCG, SOX21, KERA, DNAJC12, SLC25A20, PLK1,
KREMEN2, BPHL, TUFM, SLC30A8, AFG3L2, AP1M1, MS4A5, STAT5B, LCP1, NMUR1, DNM3, GGNBP2, OSMR, TAC1, FAM151B, KRT28, TRDMT1, FOXI2, ATP6V1G3, NKAPL, SIAH3, PSMB7, SARS1, TAS2R39, DBH,
ABHD3, PTGR1, CDHR1, PHF10, PTTG1, BOLA3, ACSM3, PCTP, RAD9B, CYP4F12, MASTL, MARCHF10, CHDH, FBXO44, TBC1D16, GANC, TXNL4A, MAD2L1, CAND2, IMPG1, CATSPER2, RNASE6, PUS10, CCDC22, PTPN22,
MRPL39, CA5B, KRT23, CFAP126, EIF3A, PKP1, FASTKD5, SPIRE2, B3GNT5, CCDC198, SLC27A3, ALKBH5, SPP1, SNED1, TFB1M, UTS2R, SLC7A6, PXN, UTP11, IQUB, SNX31, PAQR4, TAOK3, POC5, ZNF112,
HOATZ, TMIE, NSUN7, PHKG2, CRTAP, NKAIN1, PRXL2A, ANKMY1, MTUS1, RERE, SNX7, POU2AF2, RTP1, AHNAK2, ITGA6, SLC25A30, RBM47, HDHD2, ECM2, NELFB, COX11, RPS13, PDCD11, VPS37B, OGDH,
MACROD1, ADGRG2, LIG1, REEP6, ISL2, RANBP10, VPS26C, G6PC2, TK1, DNAJC15, ATP5PO, HAS3, TMCO5A, TFAP2B, ADRB2, ADSS1, ETFRF1, HES7, PDE6B, WASHC4, SLC25A12, BEND7, RNF14, RIMKLA, CDCP1,
TSFM, CFAP119, PHF1, TMEM59L, ACSS3, MAP2, ACSL6, C11orf65, MBNL3, CLDN18, GALK1, RSRC1, HMBOX1, BRS3, NMRK1, SLC66A2, MRPS35, CABP4, ZNF322, MS4A1, RALY, WDR86, P2RX7, RAB30, SALL1,
CCR7, KDM5D, TLN2, CPLANE1, GFRA4, EPN3, SIGMAR1, BBS10, OR4C3, HS6ST1, CAPN15, DHCR7, LONP1, DDI2, NLRX1, U2SURP, ARSK, CCDC54, TTC34, CYP1B1, NDUFA5, POLR3B, ARL6IP6, MRPL51, ACADS,
TCF23, CA7, TMEM139, SLC35G2, POMC, OR51E1, SPSB2, RAPGEF3, PLEKHG4, ACTRT3
